ZNF117 (zinc finger protein 117)
Homo sapiens, ChEA3 tissue library, circulatory

Content: genes co-expressed with the factor in samples of this tissue

Co-expressed genes (300):
ERV3-1, CCDC39, WHAMMP2, ZNF605, RAB11FIP2, ALG9, MLXIPL, TMEM260, PYGO1, RGPD6, STAM2, MAML2, CEP44, USP45, ZNF470, CCDC14, ZNG1A, AKAP10, IRAK3, ZNF432, MTCO1P5, DNAJC24, ZNF621, DAAM1, CD209,
CSNK1G3, MAPK10, ZNF841, ZNF419, PIK3C3, AOC3, CFAP44, ZNF252P, LGR4, LNPK, RP11-632K20.7, DCUN1D4, PDE8A, FER, MYSM1, STXBP4, ITGAV, RSPH3, CRYBG3, EPS15, PEG3, RP11-777B9.5, GXYLT2, ARHGAP42, ACACB,
RPGRIP1L, SLC16A7, TTC14, PDE8B, VTI1A, TMOD2, POLI, RUFY2, ACSL1, PLA2G12A, ELMOD2, ZNF234, NPHP3, RHOU, DGAT2, EEF1AKMT2, MTND2P15, ABCA9, LEP, KLB, TIMP4, WHAMMP3, SESTD1, TF, PPP4R2,
PEX13, GPAM, FAM120C, ZNF773, RP11-648O15.1, TMED5, GAPDHP54, BNIP3P19, KATNBL1, DNAL1, ZNF25, ADAMTS19, RASA2, RNF170, PLIN1, PGGT1B, PTPRT, NEK1, GABRE, TRAF5, LRRIQ1, F13A1, GPD1, TBCAP2, GDAP2,
PRKAB2, C19orf12, NHS, DNAJC27, ZNF626, PDK1, ABCD2, RP11-701P16.3, CDC42EP3, DNAH7, TMEM135, ZDHHC17, ADIPOQ, PCK1, FPGT, MTATP6P23, RNF217, RGPD8, RBMS1, ZNF594, GPM6BP1, GPM6BP2, S100B, CDK14, RP11-813P10.1,
GPR135, CEP120, DPY19L3, PLIN4, LCN15, SAA2, MTRNR2L12, ELOVL2, MTERF1, PTEN, ZNF528, FGF10, ZNF84, KRTAP10-1, MLH3, KCNK3, BIVM, ZNF780B, PPP1R17, UNC79, CAB39, CA5B, CCSAP, C7, ABCA8,
UCP1, RBP4, AOC4P, ACER3, KCNIP4, P2RY12, PRPF39, GATM, TRARG1, VPS37A, LCA5, UGGT2, PPARG, PLAAT5, KRT222, C6, DIAPH2, LVRN, FCGBP, C3orf70, AP5M1, TSNAX, ZNF224, SAA1, CA3,
DRC9, RBM41, LGALS12, RYR3, MRC1, SLC35A3, CIDEC, PEX11A, NHLRC3, COL4A3, CCDC91, KIF3A, FAM9C, LILRA3, ZNF568, TET2, ZNF674, RPS16P5, ABCA10, THRSP, SOS1, EVI5, RP11-680L20.1, ZNF527, GRPEL2,
ZFP28, DEFB132, CARF, OFD1P6Y, MAP4K3, ZNF570, FAM106A, CEP57L1, RPL23AP82, BMP2K, RP11-131K17.1, RP11-404G16.2, ARID5B, HYKK, SLC33A1, CDR1, TTC3P1, ZNF225, POLK, KLRA1P, DICER1, GK5, ECHDC1, LILRA1, SREK1,
COL10A1, DDX3P1, ZBTB20, CLOCK, ODF2L, EEA1, SGK2, DRD5, ZNF788P, CNTLN, NBEAL1, SMC5, TRIM38, PPM1A, DHFR2, TVP23B, SEPTIN14P21, GOLGB1, NAMPT, SCAND2P, ITIH5, ZNF790, UFM1, NFXL1, RP1-27C22.1,
ZNF439, OXR1, CNTFR, ZFC3H1, TRIQK, GPR155, TUBE1, KLF7, REV3L, MFSD8, ARIH1, STON1, RP11-762H8.2, GNPTAB, SLC19A3, MITD1, RBAK, MAP3K13, ATP13A3, NBEAP1, SERINC5, ZRANB2, HECTD2, GNG2, BEST1,
C8orf44, SLC5A9, ZKSCAN8, ZMYM6, APOL6, PCNX4, LPGAT1, C1GALT1, PTPN4, ASXL3, DCLK1, MTX3, TAOK1, LMLN, ARL6, TMEM132C, PAK3, OSBPL8, DNAJC10, WWP1, TMEM236, AVL9, DACT3, RAB23, USP32P1
